Gene list: TG(20:4(5Z,8Z,11Z,14Z)/24:1(15Z)/o-18:0)
Species: Homo sapiens
Database: Harmonizome dataset HMDB Metabolites of Enzymes
Link: http://www.hmdb.ca/metabolites/HMDB54176
Set type: metabolite
Association: protein-metabolite associations by manual literature curation
Measurement: association by literature curation

Genes (34):
APOA1, APOA4, APOA5, APOB, APOC3, APOE, CD36, CEL, CES1, CETP, CPT1A, CPT1B, CPT2, DGAT1, DGAT2, LIPA, LIPC, LIPE, LIPF, LIPG, LPL, MGLL, MOGAT1, MOGAT2, MOGAT3,
MTTP, P4HB, PLB1, PNLIP, PNLIPRP1, PNLIPRP2, PNPLA3, PNPLA4, SLC27A1
